Organism: Homo sapiens
Source: miEAA, miRWalk GO mature

microRNAs (35):
- hsa-let-7a-5p
- hsa-let-7b-5p
- hsa-let-7c-5p
- hsa-miR-1-3p
- hsa-miR-100-5p
- hsa-miR-103a-3p
- hsa-miR-124-3p
- hsa-miR-1295a
- hsa-miR-1303
- hsa-miR-1307-3p
- hsa-miR-155-5p
- hsa-miR-16-5p
- hsa-miR-196a-5p
- hsa-miR-199a-5p
- hsa-miR-21-5p
- hsa-miR-221-3p
- hsa-miR-222-3p
- hsa-miR-26b-5p
- hsa-miR-31-5p
- hsa-miR-3176
- hsa-miR-320a-3p
- hsa-miR-324-5p
- hsa-miR-326
- hsa-miR-335-5p
- hsa-miR-34b-5p
- hsa-miR-34c-5p
- hsa-miR-378a-3p
- hsa-miR-423-5p
- hsa-miR-455-3p
- hsa-miR-484
- hsa-miR-644a
- hsa-miR-7-5p
- hsa-miR-744-5p
- hsa-miR-92a-3p
- hsa-miR-93-3p

microRNA set: GO0050998 nitric oxide synthase binding
